Disease: Chlamydia pneumoniae Infections
Species: Homo sapiens
Database: DisGeNET, all sources
UMLS: C1096584
Class: Disease or Syndrome

Score below 0.1, mostly text-mined (13):
CD14, APP, F3, CFH, HSPD1, IFNG, IL2RA, IL10, ISG20, OLR1, PSEN1, RIPK3, BACE1
